# telomerase RNA binding

Organism: Aspergillus nidulans FGSC A4
Source: Gene Ontology annotations
Aspect: molecular function
Evidence codes: IBA biological aspect of ancestor; IEA electronic annotation

Binding to the telomerase RNA template.

Genes annotated directly (4):
- ANIA_03753 (telomerase reverse transcriptase): enables, IBA
- ANIA_07714 (uncharacterized protein): enables, IBA
- ANIA_08254 (snoRNP complex protein nop10): enables, IBA
- LSM3: enables, IEA

Identifier: GO:0070034
Parent terms: is a RNA binding
